neurotransmitter transport
Mus musculus, miEAA, miRPathDB GO Biological process mature

microRNAs (6):
- mmu-miR-3964
- mmu-miR-1b-3p
- mmu-miR-1983
- mmu-miR-3097-5p
- mmu-miR-412-3p
- mmu-miR-471-3p
